efflux transmembrane transporter activity
Aspergillus nidulans FGSC A4, Gene Ontology annotations

Enables the transfer of a specific substance or related group of substances from the inside of the cell to the outside of the cell across a membrane.

Identifier: GO:0015562
Synonyms: efflux permease activity; efflux transporter activity
Parent terms: is a transmembrane transporter activity
Child terms with annotated genes: L-amino acid efflux transmembrane transporter activity (1); borate efflux transmembrane transporter activity (1)
Aspect: molecular function
Evidence codes: IBA biological aspect of ancestor; IEA electronic annotation

Genes annotated directly (3):
- ANIA_04733 (uncharacterized protein): enables, IBA
- ANIA_04816 (uncharacterized protein): enables, IBA
- ANIA_05656 (MFS transporter): enables, IEA

Further genes annotated to more specific terms (1):
ANIA_04904
